fatty acid synthase complex
Homo sapiens, Gene Ontology annotations

A multienzyme complex that catalyses the synthesis of fatty acids from acetyl CoA.

Identifier: GO:0005835
Synonyms: cytosolic FAS complex; cytosolic fatty acid synthase complex; cytosolic type I FAS complex; cytosolic type I fatty acid synthase complex; FAS complex; fatty acid synthetase complex
Parent terms: is a intracellular protein-containing complex; is a catalytic complex
Aspect: cellular component
Evidence codes: IPI physical interaction

Genes annotated directly (1):
- FASN (fatty acid synthase): part of, IPI PMID:39979457
